microRNA set: ketoreductase activity (GO:0045703)
Species: Mus musculus
Database: miEAA, GO Annotations indirect mature

microRNAs (4):
mmu-miR-188-5p, mmu-miR-3968, mmu-miR-448-5p, mmu-miR-694
